Organism: Homo sapiens
Source: Harmonizome dataset CCLE Cell Line Gene CNV Profiles
Set type: cell line
Association: gene-cell line associations by copy number variation of gene across cell lines
Measurement: copy number variation by microarray

High copy number (931):
TENM4 MIR1276 KLHL25 PDZD2 GOLPH3 COPS4 PLAC8 MIR5579 NARS2 EREG AREG EPGN MIR708 MIR3175 ASB9P1 FARP1 KCTD21 KCTD14 USP35 NDUFC2 NDUFC2-KCTD14 ALG8 THRSP GAB2 CHD2
SOX14 AQP11 MIR4490 SEC31A HPSE COQ2 THAP9 THAP9-AS1 BMP3 GPAT3 LIN54 PRKG2 ENOPH1 HNRNPDL TMEM150C FGF5 SCD5 MIR575 LINC00575 HNRNPD NKX6-1 WDFY3-AS2 MIR4451 LINC01088 LINC01094
ANXA3 NAA11 PRDM8 CDS1 WDFY3 MTHFD2L LOC100507217 PAQR3 FRAS1 NOX4 HELQ MRPS18C ABRAXAS1 CCDC90B ANKRD42 PCF11 SNORA70E RAB30-DT DDIAS LINC00989 GK2 PCAT4 INA RPEL1 NT5C2
PCGF6 NDUFB8 SEC31B MRPL1 GGT7 CFAP299 TYR SNORA12 CWF19L1 WNT8B ACER3 BLOC1S2 SCD OLMALINC CNNM1 NKX2-3 MIR1287 LOXL4 ANTXR2 UBTFL1 DNTT OPALIN RSF1 INTS4 AAMDC
CLNS1A TRIM64B TM9SF3 ENTPD1 TLL2 PIK3AP1 NAALAD2 CHORDC1 BMP2K CC2D2B PKD2L1 GOT1 LINC00858 ACSM6 PDLIM1 HIF1AN FOLH1B TRIM77 SOWAHB STBD1 BID BCL2L13 MIR4450 FGF14 PAK1
CNOT6L HDHD5 HDHD5-AS1 TMEM121B CECR3 ADA2 IL17RA RAB30 CCDC158 ALDH18A1 TCTN3 KCNIP2-AS1 KCNIP2 NPM3 OGA FGF8 HPS1 MIR4685 PYROXD2 ATP6V1E1 BTRC SORBS1 ENTPD7 CUTC COX15
SLIT1-AS1 SLC25A28 LCOR MIR3158-2 MIR3158-1 CHUK CPN1 POLL DPCD FBXW4 ERLIN1 R3HCC1L BLNK MIR3157 AS3MT CYP17A1 CNNM2 BORCS7-ASMT BORCS7 TRIM49C CECR2 MIR4682 CXCL13 MIR3198-1 CECR7
CCNI SEPTIN11 CCNG2 MARVELD1 GAB4 SHROOM3 PPRC1 NOLC1 HPS6 GRM5 GNRHR UBA6-DT GRM5-AS1 FRAT1 XPNPEP1 STAP1 ADD3-AS1 CENPC TMPRSS11D ARHGAP19 ELOVL3 PITX3 ADD3 ANKRD2 C10orf62
PRLHR FAM204A CALHM2 PRDX3 UBA6 SFXN4 RAB11FIP2 CASC2 NUP54 GOLGA7B CRTAC1 HSFY1P1 ZNF518A RAB38 CCSER2 LOC644669 UGT2A3 MMS19 FRAT2 CSN2 SULT1E1 CSN1S1 STATH HTN3 HTN1
CSN1S2AP UBTD1 SCARB2 FAM47E-STBD1 FAM47E DNMBP DNMBP-AS1 ZFYVE27 SFRP5 LDB1 SH3PXD2A-AS1 SULT1B1 UGT2A1 UGT2A2 TAF5 MIR1307 ATP5MK ART3 MIR4681 ARMH3 THAP6 RCHY1 LOC441025 TMPRSS11A TMPRSS11GP
PI4K2A SMNDC1 SMC3 DUSP5 RBM20 ACTR1A MORN4 HOGA1 FBXL15 PSD NFKB2 TIAL1 CALHM3 C10orf95 C10orf95-AS1 MIR146B CUEDC2 BAG3 UGT2B7 MXI1 CXCL11 CXCL10 RGS10 CXCL9 NANOS1
USO1 SNORA19 CDKL2 CACUL1 EPHA5-AS1 G3BP2 EIF3A DENND10 EPHA5 SDAD1 NAAA DGCR6 GBF1 LBX1 LBX1-AS1 CTSC INSYN2A CALHM1 MGAT4C MCMBP SEC23IP MICAL3 WDR35 MIR3156-2 RUFY3
CSN1S2BP PRR27 AMTN SMR3B FDCSP ODAM OPRPN CSN3 CABS1 MUC7 SLC68A1 DCK C10orf120 GRSF1 NPS ENAM UTP3 JCHAIN SMR3A RRP12 AMBN PNLIPRP1 PNLIPRP2 PNLIP PNLIPRP3
SPMIP5 AVPI1 PARM1 CCNJ FTLP10 TMPRSS11B TMPRSS11BNL CXCL2 SORCS3 ODAPH SLK ABCC2 PPBPP2 CXCL3 PEX26 SFR1 MIR936 COL17A1 ENO4 C10orf90 INPP5F C10orf88 NEURL1 FAM24B LOC399815
CUZD1 FAM24B-CUZD1 PDCD11 SH3PXD2A PRODH DMBT1L1 EXOSC1 PGAM1 ZDHHC16 PPEF2 MIR648 MIR548Q PTPRU MECR CCT8L2 TPTEP1 TRIM8 XKR3 PDZD7 TWNK SEMA4G KAZALD1 MIR608 MRPL43 LZTS2
SFXN3 TLX1 TLX1NB CCDC172 GFRA1 MKI67 SLC25A1 MGMT MOB1B SYT14P1 LOC550113 FOXI2 SLF2 FAM24A ARL3 ENTPD1-AS1 BTC FLJ41941 FANK1 MIR4482 GSTO1 GSTO2 DPYSL4 ZRANB1 MIR4296
FAM53B ITPRIP TEX36-AS1 NKX6-2 STN1 STK32C TEX36 HPSE2 CTBP2 SHTN1 VAX1 KCNK18 MIR3663 EMX2 MIR609 EMX2OS SLC18A2 CXCL1 PF4V1 SORCS1 CXCL5 PPBP PF4 TUBA8 GRK5
ICOS IKZF5 PSTK SUFU HSPA12A GSC2 ESS2 TSSK2 UGT2B4 PLPP4 CXCL8 LOC728040 AFM WBP1L PAX2 MIR620 COX18 MIR378C GC NSMCE4A GLRX3 ARHGAP19-SLIT1 CLTCL1 SLIT1 MIR4297
EBF3 MIR3941 ARMS2 PLEKHA1 C10orf143 CTAGE7P CLRN3 ADGRA1 UTF1 ADAM8 KNDC1 TUBGCP2 ZNF511 VENTX MIR202 PTPRE CFAP46 RASGEF1B WDR11-DT TACC2 PWWP2B LINC02870 ALB AFP SFXN2
LRRC27 INPP5A BCCIP DHX32 MIR4484 OAT JAKMIP3 CFAP58 NKX1-2 LHPP TECRL EEF1AKMT2 UROS MMP21 LOC283038 FLJ37035 PDZD8 CXCL6 CFAP43 BUB3 HMX2 HMX3 ACADSB DGCR5 DGCR11
ADAM12 BNIP3 PPP2R2D ANKRD62P1-PARP4P3 HTRA1 SLC25A18 MRPL40 RASSF6 LINC01164 MED13L ANKRD17 ANKRD30B GUCY2EP BTBD16 TSKU ATE1 CALY FUOM PRAP1 LINC01168 NPFFR2 FRG2B DOCK1 AKAP13 UFD1
C22orf39 EDRF1 DGCR2 HIRA CEBPD PAOX ECHS1 MIR3944 CDC45 CLDN5 CLXN WDR11 GPR26 CHST15 CPXM2 UGT2B11 UBE2V2 MCM4 FGFR2 TMPRSS11F ABRAXAS2 RBM34 SDC1 SPRN LINC00293
ATRNL1 PPDPFL LOC100287846 PRKDC LINC00895 PBX3 ICE2 ADGRL3 MIR3200 SLC35E4 SEC14L6 PES1 TCN2 DUSP18 GAL3ST1 MTFR1 ARMC1 PUM2 ATP6V1H LOC401463 BHLHE22 LINC00251 UTP18 TCERG1L LINC01289
SMTN TCEA1 RGS20 ADAMTS3 TUG1 CABP7 UQCR10 SELENOM CRH LINC00967 SDC4P SEC14L4 SEC14L3 MAPKAP1 PTTG3P SNORD87 SNHG6 MCMDC2 SEC14L2 RNF215 TCF24 MTFP1 COPS5 PPP1R42 MRPL15
SEPT5-GP1BB GP1BB SEPTIN5 PDE7A USP18 CYP7B1 SOX17 ARHGAP24 PREX2 LINC01299 SNAI2 SLC39A5 MORC2-AS1 RRS1 RRS1-DT ADHFE1 MIR124-2 MIR124-2HG RTL10 LYPLA1 MORC2 PCMTD1 ZMAT5 LOC100507651 LOC286177
LINC00588 KIAA1656 CCDC157 RP1 TBX1 GNB1L CA8 RAB2A NPBWR1 ASCC2 UBXN2B CYP7A1 DNAJC5B TRIM55 TMEM68 LOC286189 ANXA2 MIR185 NF2 ARVCF MIR4761 TXNRD2 OPRK1 VCPIP1 C8orf44
NKAIN3 GGH TTPA MYL6B ESYT1 MYL6 VXN SGK3 SMARCC2 C8orf44-SGK3 MYBL1 EED MIR548AL TMEM135 ALKAL1 LOC100130298 LOC100505718 MIR548H4 SDCBP CSPP1 FAM110B SBF1P1 ANKRD66 DGCR8 TANGO2
TRMT2A MIR1306 MIR3618 NABP2 CCDC83 CASTOR1 CREBZF TMEM126B TMEM126A CCDC89 TBC1D10A OSBP2 HIKESHI PICALM CS COQ10A PRSS23 FZD4 OR7E2P LOC100506368 ANKRD52 NSMAF C8orf34 CHD7 ARFGEF1
YTHDF3 MIR4300 OSM LIF PRDM14 HORMAD2 COMT XKR4 RANBP1 ZDHHC8 LOC388849 LOC284865 LINC00896 SLCO5A1 SF3A1 RNF41 LRMDA MEP1A PRCP CCDC81 ADGRF1 MTG1 MIR1286 TOX CHCHD7
MOS SPRNP1 SYTL2 FAM181B EYA1 SYCE1 MIR4470 YTHDC1 DMBT1 SCART1 LINC00968 PENK BPNT2 SNORA14B DGCR6L ESM1 GZMA SULF1 XKR9 TRAM1 LOC286190 LACTB2 CYP2E1 SPIDR NCOA2
RB1CC1 RPS20 SNORD54 SH3GLB1 SLC4A4 ADGRF5 TOMM20 ASPH MIR9-3 LINC00928 RHCG MIR9-3HG RTN4R GZMK GPX8 MIR449A MIR449C MIR449B CDC20B UMPS SDR16C5 MIR5002 PDCL2 NMU MTMR3
ME3 KDR TMPRSS11E CCNO MCIDAS MUC13 PPAT PAICS ARL9 SRP72 NRM PPP1R18 RLBP1 ABHD2 FANCI POLG TICRR SNTG1 MSC FAM86JP ALG1L1P HLA-E ZNF503 ZNF503-AS2 ZNF503-AS1
AASDH TRPA1 COMTD1 VDAC2 SRD5A3-AS1 MIR3199-2 MIR3199-1 PITPNB TTC28-AS1 RNU6-64P ACAN MFGE8 HAPLN3 SPMAP2L AGBL1-AS1 KIF7 GNL1 MIR877 ABCF1 PPP1R10 DHX16 C6orf136 ATAT1 PRR3 MRPS18B
MIR548I1 ITGB5 KCNJ15 LYN ST18 KLHL22 ZNF74 MIR5007 LOC100132891 TMEM165 CLOCK SRD5A3 ADAMTS7P1 GOLGA6L10 XBP1 KALRN MN1 ALPK3 P2RX6 SLC7A4 P2RX6P LRRC74B LOC392232 DUSP29 PDE8A
DUSP13B KAT6B PLAG1 REST MED15 SCARF2 TMEM191A POM121L4P MIR5092 HEG1 SLC12A8 OSBPL11 SLC28A1 ZNRF3-AS1 ZNF592 AIFM3 THAP7-AS1 LZTR1 THAP7 LRRC74BNL SAMD8 CLVS1 ITM2B RB1-DT NOA1
SPINK2 POLR2B IGFBP7 NUP210P1 GAS2L1 ZNF148 CRACD SNX4 HERC2P2 CCDC117 HSCB CHEK2 MED4 MED4-AS1 RHBDD3 EMID1 CEP135 CRKL EXOC1 ZNRF3 BCRP2 DLG2 MIR3653 SNORD125 AP1B1
RASL10A EWSR1 LOC644145 C3orf22 TXNRD3 FKBP11 RND1 DRC2 ARF3 DDX23 C22orf31 CHST13 UROC1 CFAP100 ZXDC KREMEN1 ALDH1L1-AS1 ALDH1L1 SLC41A3 AOPEP SCAND2P ZSCAN2 SERPIND1 SNAP29 LINC00462
RNU6-71P RCBTB2 KLF15 ALDH1L1-AS2 IGFBP7-AS1 CHCHD6

Low copy number (1704):
EHMT1, MIR4522, SUCNR1, NSD1, WSB1, KSR1, RCSD1, MIR548T, GRAP, ESRRB, TBC1D3P5, CDH13, FBLN1, SCML4, SLC35F6, RNF7, GRK7, RASA2, TRIM42, ATP1B3, ARHGEF3, CLDN11, SAMD7, LRRC34, LOC100128164,
SEC62, MYNN, ACTRT3, GPR160, DLC1, PXYLP1, XRN1, ATR, PARD3B, MIR569, SLC2A2, EIF5A2, COLEC12, SPSB4, PHC3, DIPK2A, LRRC31, TERC, PAQR9, LOC100507389, LOC100289361, TRPC1, CHST2, SLC25A36, GK5,
CLSTN2, PTPN13, GHSR, SLC7A14, RPL22L1, SLC9A9-AS1, LRRIQ4, PLS1, MIR3976HG, ECT2, NCEH1, TNFSF10, SIAH2, ERICH6, WWTR1-AS1, TSC22D2, SERP1, EIF2A, TM4SF18, TM4SF1, TM4SF4, TMEM212, HLTF, HLTF-AS1, AGTR1,
GYG1, HPS3, CP, PFN2, LOC646903, GRAPL, RAP2B, PLSCR2, PLSCR4, SLC33A1, U2SURP, ANKUB1, COMMD2, SSR3, TIPARP-AS1, TIPARP, CCNL1, PA2G4P4, LINC00881, PTX3, MIR548AQ, ADAMTSL3, MTVR2, MIR3614, COIL,
SCPEP1, GPR171, IL20RB, AADACP1, CLRN1, CPA3, LOC100507537, LINC02877, PLCH1, ARHGEF26, ARHGEF26-AS1, DHX36, PLOD2, WWTR1, GPR149, MIR4729, KCNAB1-AS2, SLC66A1LP, GDPD1, LINC00880, LEKR1, MLF1, RNF13, P2RY1, SMG8,
PLSCR5, ZIC4, ZIC1, IGSF10, MFN1, GNB4, ZNF639, KCNMB3, AADACL2, CLRN1-AS1, TRIM25, RNF126P1, AKAP1, DGKE, C17orf67, NOG, GFM1, LXN, GPR87, MAGEF1, ARL14, C3orf80, SCARNA7, MIR15B, TRIM59,
MIR16-2, IFT80, SMC4, B3GALNT1, MIR3919, IL12A, U2AF1L4, PSENEN, IGFLR1, PROSER3, LIN37, ARHGAP33, PRODH2, HSPB6, HAUS5, RBM42, TMEM147, LOC100506469, GAPDHS, ATP4A, UPK1A, UPK1A-AS1, ETV2, ZBTB32, COX6B1,
GMPS, MISO1, SLC35G2, NCK1, SHOX2, KCNAB1-AS1, MIR301A, PRR11, MIR454, SKA2, LINC01014, SLITRK3, ZMAT3, FLJ46066, MCCC1, B3GNT5, LAMP3, SNHG33, ATP11B, USP13, MIR5186, MRPL47, NDUFB5, DVL3, ABCF3,
ABCC5-AS1, HTR3D, EIF2B5, HTR3E, LSR, HAMP, USF2, BTBD1, PLD1, CAMK2N2, PSMD2, SNORD66, EIF4G1, CHRD, THPO, P2RY13, CLCN2, FAM131A, POLR2H, EPHB3, KPNA4, SPTSSB, NMD3, MTMR4, SEPTIN4,
MFSD1, NPHS1, HCST, KMT2B, TYROBP, POLR2I, WDR62, LRFN3, ZNF146, ZNF565, COX7A1, TBCB, PPM1E, EHHADH-AS1, C3orf70, CPB1, OTOL1, TNIK, ZNF527, MME, PLSCR1, PCOLCE2, ZNF875, MIR551B, LOC284412,
YPEL2, LINC00886, TTC14, KCNMB2, MIR4789, VEPH1, ACTL6A, TFDP2, ALG3, VWA5B2, MIR1224, FFAR2, ABCC5, PARL, MAP6D1, HTR3C, FAM187B, P2RY14, HPN-AS1, SCN1B, FXYD7, FXYD1, LGI4, ZNF792, GRAMD1A,
HPN, FXYD3, SOX2, SBSN, KRTDAP, DMKN, PPP1R2, RARRES1, P2RY12, SPATA16, RAD51C, NFKBID, APLP1, KIRREL2, SDHAF1, THAP8, CLIP3, ALKBH6, CAPNS1, EHHADH, ZBTB38, HRG, DCUN1D1, CCDC39, TBCCD1,
AHSG, CRYGS, FETUB, LOC253573, SI, MCF2L2, AP2M1, LOC100128682, KLHL24, MIR5196, FXYD5, LOC644189, PDCD10, LRRC77P, MFAP3, ENTR1, PMPCA, C9orf163, INPP5E, SEC16A, SAP30L, LCN1, OBP2A, LINC01502, PAEP,
ANKFN1, LCN9, SOHLH1, ZNF383, HAND1, TMEM250, ECE2, MIR3141, SYNE4, SCGB1B2P, SCGB2B2, WTIP, ZNF302, ZNF599, ZNF181, LOC400685, ZNF850, KCTD15, GOLIM4, ADIPOQ, ADIPOQ-AS1, SNORA81, SNORA4, SNORA63, MIR1248,
SNORD2, RFC4, EIF4A2, BCHE, UBAC1, NMRAL2P, IGF2BP2-AS1, ZNF790, CD22, LINC00904, ZNF30, SST, RTP2, LOC100131635, SERPINI2, ZBBX, SERPINI1, FAM114A2, OPA1, OPA1-AS1, GLT6D1, MBNL1-AS1, MYMK, SENP2, VPS8,
CNOT8, TEX14, TMEM207, GARRE1, GPI, UBA2, PDCD2L, TRIM37, SCGB2B3P, ZNF567, ZNF566, LOC728752, RTP4, RPL39L, FFAR1, TNK2, ZNF382, ZNF529, ZNF260, C8G, LCNL1, CLIC3, PTGDS, LCN12, PAXX,
DPP7, BRD3OS, LCN8, LCN15, DIPK1B, SNHG7, LOC100128593, LCN6, SNORA17A, SNORA17B, LCN10, CCDC183, CCDC183-AS1, TMEM141, FAM163B, FCN2, FCN1, MIR3689D2, MIR3689D1, MIR3689C, MIR3689B, MIR3689A, MIR3689F, MIR3689E, DNAJC19,
ZBTB11-AS1, PCNP, ARB2BP, PDCL3P4, TRMT10C, ZBTB11, MGC2889, PLAAT1, KCNT1, CAMSAP1, DNAJB11, TRA2B, LINC00578, ATP13A5, SENP5, MIR4797, DLG1-AS1, IMPG2, GMNC, SNAR-I, IRGM, FAXDC2, RPL35A, DRC9, LMLN,
ZNF790-AS1, BDH1, ANKRD18DP, MED12L, ATP13A3, GP5, ATP13A3-DT, HES1, LINC00887, LOC647323, DPPA2P3, GTF3C4, RPL7A, CACFD1, ADAMTS13, SURF1, SURF2, SURF4, SURF6, MED22, SNORD36A, SNORD36C, SNORD36B, STKLD1, SNORD24,
REXO4, SLC2A6, TTF1, LSG1, FAM43A, BCL6, OBP2B, GBGT1, WDR49, MIR4674, AGPAT2, EGFL7, MIR126, HSF5, ZNF585A, ZNF585B, MIR944, LOC401557, CCDC14, ROPN1, GEMIN5, IFI30, PIK3R2, CLDN1, CLDN16,
OR5H14, OR5AC2, OR5H1, OR5H15, LRP3, CEBPG, CEBPA, CEBPA-DT, SLC7A10, MIR3188, JUND, LRRC25, MIR3189, GDF15, PGPEP1, LSM4, ZMYND19, SLC51A, PPP1R26-AS1, RTP1, MASP1, FBXW5, AJM1, EDF1, MAMDC4,
RABL6, MIR4479, PHPT1, MIR4292, TRAF2, TFRC, F2RL3, SIN3B, RNF168, UBXN7, LRRC26, MIR3621, SMCO1, GRIN1, NRROS, DHFR2, WDR53, CEP19, PIGX, FBXO45, ENTPD2, MAN1B1-DT, LINC02908, FUT7, UAP1L1,
NPDC1, ABCA2, MAN1B1, SAPCD2, RPL18A, JAK3, SNORA68, MAP1S, UNC13A, OR5H2, OR5H6, OR5K4, OR5K1, CLDND1, GPR15, OR5K2, ZNF300, GPX3, RPL24, ZNF300P1, FXR1, CEP97, ST3GAL6-AS1, ST3GAL6, PEX5L,
SENP7, IGF2BP2, KIF4B, KCNN1, ARRDC2, DPH7, FYTTD1, IL12RB1, C5orf58, RIOX2, MIR378E, DLG1, ADH1B, TEKTL1, MRPL22, CASP14, NR2F6, OCEL1, USE1, DDA1, GTPBP3, MRPL34, ANO8, MVB12A, BST2,
WIZ, MIR1470, RASAL3, PGLYRP2, USHBP1, ANKLE1, BABAM1, ABHD8, NXNL1, PLVAP, SLC1A6, PGLS, SLC27A1, ZNF345, MIR922, CPN2, LRRC15, DDX31, BARHL1, OR7A5, OR7A10, OR7C1, ZNF333, MED27, RALGDS,
TPRG1-AS2, OR7A17, OR7C2, TMEM41A, ZNF420, PLPP7, SNORD62B, SNORD62A, PRRC2B, ANAPC2, RNF208, TMEM203, NDOR1, CIMIP2A, RNF224, SLC34A3, CYSRT1, STPG3-AS1, TUBB4B, TPRN, SSNA1, STPG3, NRARP, NELFB, RNU6ATAC,
UCK1, POMT1, SLC36A2, LPP-AS2, FLJ42393, MPV17L2, QRFP, LSM14A, GABRR3, MYLK-AS1, NSUN3, CCDC69, GM2A, RHPN2, FAAP24, GPATCH1, CDC50CP, RNF145, LOC285629, UBLCP1, IQCN, LOC729966, SSBP4, ISYNA1, ARRDC1-AS1,
ARRDC1, ZDHHC19, CYP4F3, CYP4F22, OSTN, PPP1R26, KNG1, PCYT1A, OR10H5, TM4SF19, DYNLT2B, TM4SF19-DYNLT2B, CYP4F24P, OR10H3, INSL3, ZNF461, B3GNT3, HAUS8, STX19, FCHO1, NIBAN3, ADAMTSL2, PAK2, ZFP82, OR10H4,
OR5K3, CPOX, RSRC1, LINC00661, LINC00905, TNIP1, NXPE3, NOTCH3, CHERP, LSM11, THG1L, C19orf44, C5orf52, CCDC124, YEATS2, NACC2, MAST3, SLC5A5, OR10H1, UCA1, MRPL41, CLINT1, TFG, MIR3912, AADAC,
MIR4669, OR1I1, TMEM221, LRCH3, ZNF829, MIR639, SPDL1, DNAJB1, CFAP77, HACL2, SYDE1, ATOX1, LOC220729, OLFM1, SPACA9, SETX, LOC100507391, GTF3C5, SOX2-OT, HOMER3, DDX49, COPE, CELP, AIF1L, SLC36A1,
DNASE2, FAM78A, JUNB, RTBDN, RNASEH2A, PRDX2, MAST1, ZBED8, SLU7, MIR3142, PTTG1, C1QTNF2, MIR146A, ADRA1B, RAB3A, FABP6, PYDC2, DBH, HSPBAP1, SLC49A4, LOC100129550, P3H2, CD86, GOLGB1, IQCB1,
COMP, ENTPD8, NSMF, NOXA1, SNORD41, TDRD12, SLC7A9, NUDT19, RGS9BP, CHST8, LOC285626, KLHL6, HOOK2, BEST2, GET3, TRIR, LINC00885, KLF1, SYCE2, GCDH, CYP4F8, HAVCR1, HAVCR2, TIMD4, GARIN3,
MED7, PIERCE1, FAM32A, UBA52, REX1BD, TMEM59L, RAB8A, CIB3, HSH2D, FKBP8, KXD1, CRLF1, MRPS2, SMIM7, ELL, PPP1R2B, CCDC50, TBC1D23, TOMM70, LNP1, COLGALT1, PDCD5, LOC400684, ZNF507, DPY19L3,
EPHX3, BRD4, ETV5, CALR3, SOX30, LINC00879, LINC01366, PALM3, DCAF15, PODNL1, IL27RA, RLN3, BRME1, CC2D1A, RUBCN, FOXI1, ARL6, CRYBG3, NPM1, FGF18, SLC5A10, IER2, STX10, NACC1, LYL1,
TRMT1, TEX55, NDUFB7, CLEC17A, LINC03103, SPARC, NTNG2, GFI1B, ZNF568, IL12B, RXRA, TMEM14EP, TMEM45A, WDR5, SARDH, DGKG, CCNJL, TTC1, TSC1, UTS2B, PARP14, DTX3L, PARP15, SCHIP1, FIBCD1,
LINC01192, MIR198, LRRC58, ILDR1, NCOA7, RABL3, NDUFB4, HGD, SLC15A2, STXBP5L, EAF2, KLHL26, CRTC1, NR1I2, CFAP91, SUGP2, COX17, FBXW9, DHPS, MAN2B1, WDR83, WDR83OS, PDE4C, LINC00662, UPK1B,
B4GALT4, MYLK, COL8A1, TNPO2, TPM4, TMLHE, NR2C2AP, RFXANK, TSHZ3, GADD45GIP1, RAD23A, DAND5, FARSA, HAPLN4, NCAN, TM6SF2, CALR, GIPC1, PTGER1, NWD1, KLF2, ADGRE5, DDX39A, BRD3, ARL13B,
EPS15L1, TMEM161A, NIPAL4, NIT2, FNDC9, CERS1, GDF1, CPAMD8, ZBED2, NECTIN3-AS1, IQCJ, CD200R1L, CCDC80, SLC35A5, G3BP1, MEF2B, TAGLN3, MIR567, C3orf52, SLC9C1, GCSAM, TMPRSS7, ANKRD27, CD200R1, GABRA6,
NFKBIZ, KCNMB1, ADGRL1, RFX1, LOC100507373, ASF1B, SAMD1, PRKACA, LOC113230, MIR181D, MIR181C, MIR24-2, MIR27A, NANOS3, MIR23AHG, MIR23A, MRI1, C19orf53, YJU2B, ZSWIM4, GPR156, CACNA1A, LINC00488, LINC01205, C3orf85,
DPPA2, DPPA4, GTPBP8, TLX3, RMP64, HBEGF, ZPLD1, ADGRE3, AK8, BORCS8, PLEKHF1, POP4, C19orf12, ACAP2, NUDCD2, CCNG1, BORCS8-MEF2B, ABO, ADGRE2, DNLZ, CARD9, CEL, GRIA1, SAP30L-AS1, NUP214,
ITK, PWWP2A, PROS1, KPNA1, WDR5B, FAM162A, MIX23, GAP43, CSTA, LOC100505835, ZNF564, MELTF-AS1, NMUR2, CASR, MELTF, ARGFX, ZNF791, TAF7, PCDHB2, SLC25A2, PCDHB4, MIR3921, PCDHGB8P, PCDHB1, PCDHB5,
PCDHB6, PCDHB18P, PCDHB19P, PCDHB14, PCDHB15, POPDC2, GABRB2, PLA1A, PNPLA7, HCLS1, PKN1, AP1M1, TMEM38A, ADRB2, LINC02907, PDIA5, MYO9B, PEPD, IK, DND1, MIR3655, WDR55, NDUFA2, CD14, TMCO6,
EIF4EBP3, APBB3, SLC35A4, SRA1, ARMC6, RARS1, FBLL1, MIR103A1, MIR103B1, PANK3, NECTIN3, PLCXD2, ABHD10, MIR4796, DRD3, ZNF80, QTRT2, SPATA31J1, LOC152225, SH3TC2, AFAP1L1, CDC23, KIF20A, ETF1, SNORD63,
MIR143, MIR145, WNT8A, HSPA9, FAM53C, IL17B, REEP2, FCHSD1, HDAC3, LOC100505658, RELL2, ARAP3, SLC4A9, PCDHB17P, CFAP44-AS1, LCP2, MIR924HG, ADH1C, ZNF442, ZNF799, NFIX, MIR4673, IGSF11-AS1, GSK3B, MIR585,
TECR, IGIP, PURA, HMMR, LINC00906, ZNF536, TMEM44-AS1, TESPA1, AKAP8, VTRNA1-3, VTRNA1-1, DKFZP434A062, GPSM1, SLC9A9, UQCRFS1, LOC285627, LTC4S, MIR1229, MGAT4B, PARP9, MAML1, CANX, ZNF709, OR10H2, ADCY5,
TBC1D9B, UPF1, KCNAB1, MAPK9, PCDHB3, PCDHAC1, PCDHA12, PCDHA13, PCDHAC2, PCDHB16, NDUFA13, YJEFN3, CILP2, TSSK6, CD80, TMEM39A, TIMMDC1, POGLUT1, ADPRH, CD74, TCOF1, RPS14, SUGP1, ARSI, CAMK2A,
GABRP, HARS1, HARS2, ZMAT2, SLC25A42, CYFIP2, MYOZ3, RBM22, CD96, MIR568, PHLDB2, TIGIT, SNORA74A, SNHG4, LARP1, BTLA, SNAPC4, CSNK1A1, EXOSC2, MIR218-2, GRPEL2, GFRA3, PCYOX1L, CDC25C, EGR1,
MB21D2, KDM3B, PCDHB7, RUFY1, MIR4446, SPICE1, NAA50, USF3, PCDHB8, LINC00636, SCGB3A1, ZNF433, ZNF763, ZNF491, ZNF440, MIR602, RAPGEF1, HMGXB3, TIGD6, SLC26A2, PDE6A, ARHGEF37, DCBLD2, URI1, MAT2B,
CYSTM1, PFDN1, SIDT1, TPRG1, FNDC3B, SPINK6, SPINK7, C5orf46, TMEM44, AKAP8L, SPINK14, VTRNA1-2, ECSCR, FBXO38, HTR4, RETNLB, GPR107, SQSTM1, MRNIP, FSTL1, POLQ, MIR340, RPL26L1, LOC100268168, DUSP1,
ATP10B, PCDHB13, PCDHB12, PCDHB11, NCS1, MAU2, CDX1, ANKHD1-EIF4EBP3, ANKHD1, NKX2-5, DRD1, SFXN1, SYNPO, HNRNPH1, DCTN4, LOC100272217, MAG, VSTM2B, CDHR2, GPRIN1, RNF44, SNCB, MIR4281, LOC100507387, GABRA1,
FBXW11, SMIM3, BRD8, NME5, PRDM12, NHP2, RMND5B, GMCL2, N4BP3, FAM13B, SPRY4, MYOT, PKD2L2, DIAPH1, MIR4634, GNPDA1, RNF14, FAM153CP, PCDH1, PROP1, LOC729080, CNOT6, ZDHHC23, OR2Y1, LHX3,
CCDC191, GLRA1, CFAP44, ATP6V1A, FLT4, ZNF833P, CCDC54, ZNF823, CBY3, ZNF563, NPY6RP, SCGB3A2, ZNF439, ZNF441, BBX, LINC00882, XXYLT1, ASS1, CAPS2, CPEB4, ZNF682, STING1, MZB1, SLC23A1, PROB1,
SPATA24, GLIPR1L1, BOD1, LINC00635, RANBP17, DDX11L10, TRAT1, NDFIP1, GTF2E1, RNF130, CEP89, LPAR2, GMIP, SNORA74B, PCDHB9, PBX4, PCDHB10, TBL1XR1, SLC6A7, CREBRF, SPINK9, ADAM19, HNRNPA0, NDST1, ZBTB20-AS1,
ARL10, KIAA1191, MIR5197, HIGD2A, NOP16, FAF2, CLTB, ATG3, BOC, GABRG2, KRR1, GLIPR1, CARMN, MAPT, MSX2, PCDH12, LINC00847, HEIH, MGAT1, ADGRG7, ZNF627, SGCD, ZNF20, BNIP1, ZNF878,
ZNF69, IGSF11, ZNF879, ZNF354C, KCNC2, NSG2, C5orf47, DNAJC18, GLIPR1L2, ZNF454, TOR4A, LOC285593, POU4F3, FGFR4, QSOX2, LINC00663, CPLX2, ERGIC1, ATP13A1, SH3PXD2B, ZNF101, ARHGAP31, ABI3BP, MIR4717, SNORD60,
MIR3677, MIR3180-5, MIR940, BRICD5, RAB26, RNPS1, DNASE1L2, E4F1, MIR4516, ECI1, PGP, MLST8, STC2, ZFP62, CMSS1, FILIP1L, FUBP3, SIMC1, GALNT10, HHLA2, FLJ42627, LOC652276, CYP4F11, CD200, MATR3,
EIF4E1B, SLC36A3, SLIT3, MIR4322, EIF3G, DNMT1, S1PR2, SNORD105, SNORD105B, P2RY11, SHFL, ACP5, DELE1, EBF1, PIK3CA, SPINK1, BTNL9, ZNF625, ZNF44, ZNF788P, EFCAB9, ZNF136, ZNF625-ZNF20, UBTD2, ZNF700,
CSF1R, PPARGC1B, PLGRKT, MBNL1, NRG2, EGFEM1P, ZNF253, CXXC5, MAP3K13, ZNF653, CIP2A, ELOF1, PRKCSH, ODAD3, CNN1, ECSIT, ELAVL3, MIR4638, RGL3, EPOR, SWSAP1, UIMC1, HK3, TCERG1, GPR151,
LARS1, DZIP3, RBM27, PPP2R2B-IT1, ERVK13-1, ZNF443, GFPT2, LOC643201, ZNF346, ATP6V0E1, PKD1, MIR1225, TRAF7, ABCA3, CASKIN1, COL5A1, SLC35E1, PDGFRB, KCTD5, RNF151, AACSP1, ZNF598, NPW, SYNGR3, SNORA64,
SNHG9, SNORA10, SNORA78, RPS2, KLHL3, MIR874, KCTD16, ARHGAP26-AS1, YIPF5, WWC1, TSPAN17, IFT57, PDPK1, NTN3, ATP6V0C, CCNF, AMDHD2, TEDC2, CEMP1, TBC1D24, ABCA17P, MIR3178, PAIP2, BBS10, HNRNPAB,
PHYKPL, STK32A, PCDHGC3, PCDHGC4, PCDHGC5, RDH8, MSRB1, RPL3L, NDUFB10, NEURL1B, OR2V1, ABL1, MORC1, MYH15, ZNF844, MIR3134, NHERF2, NTHL1, HACD2, CD47, ANXA6, DNAJA3, MIR618, MIR4699, CLK4,
ZNF354A, TMEM205, RAB3D, PLPPR2, ZNF93, ANGPTL8, SPINK5, ZNF90, FLJ16171, TRIM41, TSC2, ZNF354B, ZFP2, LIPH, JAKMIP2, ZNF506, TIMM29, YIPF2, CBLB, SEC22A, GRXCR2, WDR88, HMHB1, SRRM2-AS1, PRSS27,
GFER, TMED1, MIR199A1, MYF5, MYF6, MIR1181, MIR617, SELENOT, IQCJ-SCHIP1, OSBPL8, LRRTM2, GRM6, PPAN-P2RY11, PPAN, C3P1, FAHD1, MEIOB, HS3ST6, TYK2, CDC37, OR2V2, HMOX2, VASN, NMRAL1, ZNF500,
SMIM22, SEPTIN12, DNAAF8, LAMC3, PDE4A, ALCAM, CCDC159, ADAMTS2, KANK2, UBN1, TRIM7, KRI1, ATG4D, MIR1238, CDKN2D, TBL3, NOXO1, S1PR5, JAKMIP2-AS1, MIR638, CYP4F2, PRSS22, PRSS33, SRRM2, PRSS41,
ELOB, ZG16B, PRSS30P, PRSS21, FLYWCH2, ATP13A4, C19orf38, CARM1, ZNF726, TGFBR3, NR3C1, PHLDA1, NAP1L1, TRIM52, ABLIM3, MRPL4, ICAM1, COL5A3, LINC00254, HAGH, ANGPTL6, ZGLP1, FDX2, RAVER1, PLAC8L1,
GRAMD1C, SEMA5B, MIR3177, CSRP2, ZDHHC17, CORO7, ROGDI, ANKS3, CDIP1, C16orf96, NUDT16L1, GLIS2, PAM16, FBXL12, ZNF846, SPINK13, ZNF812P, UBL5, PIN1, MIR1270, ZNF486, OR7E24, ZNF699, ZNF559, ZNF177,
ZNF559-ZNF177, C16orf89, OR7D4, ZNF561, ZNF561-AS1, NAGPA-AS1, ZNF562, ZNF266, NAGPA, OR7D2, ZNF426, NAALADL2-AS3, SPC24, SIL1, TSPAN16, DOCK6, PRELID2, UBE2D2, RASGEF1C, AP1M2, CDO1, ATG12, IGFALS, SPSB3, NUBP2,
LGSN, ZNF493, LINC00664, ZNF430, PPM1L, NOS2, MIR1252, LOC641367, ZNF100, GATAD2A, LOC100128770, BICDL2, THOC6, MMP25, TNFRSF12A, HCFC1R1, CLDN9, CLDN6, PAQR4, PKMYT1, KREMEN2, FLYWCH1, GREP1, MIR4748, HAVCR1P1,
LIN7A, ZNF85, CCDC59, UNC5A

Gene set: NCIH1435
Non-small cell lung cancer cell line. (BRENDA Tissue and Enzyme Source Ontology, BTO_0003004)
